Kinase: CDC7 (cell division cycle 7)
Species: Homo sapiens
Database: KEA3, The Kinase Library library
Content: substrates predicted from peptide-array kinase motifs

Predicted substrates (746):
GLI2, MSANTD4, MYO18A, SRRM3, FLNA, TBC1D15, PPP4R2, WTIP, CPSF6, TNS3, INPPL1, NOM1, ARAF, DCAF15, NADK2, SUDS3, MARVELD2, MIA3, PI4K2A, SPI1, MEF2B, CDKL5, ZNF644, BBX, WARS1,
LIN9, DNTTIP2, MXRA7, CTSD, LRRCC1, DCAF6, RER1, CPSF3, RBMXL1, KCNH2, TMEM237, FBXO46, MAP1A, FOSL1, AMIGO1, HACD3, HP1BP3, STRADA, MYO9B, KANK2, TRAPPC12, BIVM-ERCC5, ELF2, PWP2, DPY30,
RBM15, ERBB2, CASKIN2, CTDP1, FTSJ3, E4F1, TOR1AIP1, GAB1, PLEKHO2, AATF, RARS1, CHERP, SHB, MARK3, PCM1, CEP68, DENND5A, CNPY2, AHNAK, ANKRD34A, HDGF, ARHGAP21, SH3BP2, SLC4A2, TJP3,
NHSL1, GOLGB1, WNK2, PRRC2A, GOLGA8M, STARD3NL, RBBP5, GCFC2, STK4, SHPRH, TRIM46, GEMIN4, GPATCH8, EIF5B, SYDE2, NUMBL, SPEG, AFF4, LRIG3, SUCLG2, CAPN2, SSH1, SCML2, ABCA3, ARHGEF12,
CDC34, PSMD1, PREX2, CRACDL, AIDA, TLN1, DNMBP, CDCA7L, CCDC8, ZC3H13, CDC42EP1, ZNF511-PRAP1, BEGAIN, MAP3K2, IRS2, DDX41, SGTA, ETV1, BCAR3, GOLGA5, MRE11, CMYA5, RETREG1, PHLDA2, CEP170B,
PRRC2C, ELP2, NET1, YAP1, RNF135, NFKB2, PRRT3, CLEC14A, RANBP1, KIAA1549, SHROOM1, TMX4, NARS1, PRRC2B, NF1, RPS6KA1, ARHGAP30, SPTBN2, CLMN, AKAP12, SCG2, GPBP1, SRGAP3, PRKACB, USP24,
NBEA, RASAL3, LMNB1, HUWE1, MCF2L, NCAPG2, FAM171A1, CCDC9, ARHGAP19, ANKS3, MAST2, KATNA1, CASC3, NEFL, CUX1, ZNF394, PRAG1, EPS8L2, RPL30, PUS1, F5, GOLGA8R, LIG1, ZRANB2, PTPN14,
PAX7, NCOA1, APBA1, DNMT1, PARD3, AFAP1, CHD9, USP20, ZDHHC5, CEP89, CHD3, ASAP1, HMBOX1, CBX1, PPIE, NR4A1, CAVIN4, PALM, ENTREP3, RAB27A, FBXO31, RASSF7, HNRNPA2B1, NCAPD2, MYLK,
ARHGEF11, STYXL2, CTDSPL2, MYO1F, WRNIP1, KIF26B, DIDO1, BRCA1, PRPF40B, PDE3A, CNOT12, ARHGAP39, ENTREP1, ATP7A, BMP2K, LONRF1, ALKBH5, DVL1, CD6, CARMIL2, ZNF622, NOL8, DDX3X, HDAC7, MTCL1,
CPAP, BLM, IRS4, GPRC5C, PLEKHA5, BCOR, RAPGEF1, AP3D1, BRAF, TTN, SREBF1, WDR18, BASP1, MAST1, MTFR1L, ANLN, LPIN3, SIPA1, PDXDC1, LYST, FTO, TP53BP2, SLC39A11, FGA, SNX27,
WDR13, APC, TNPO1, ABCA2, TMEM139, TTC4, DENND4A, TAX1BP3, PSMB8, RANBP3, SLTM, SETD1B, CCDC106, RNF213, ANXA1, KIAA1671, CDC25B, CREBBP, HOPX, AKAP8, MST1R, ESPL1, ARHGAP23, WASF2, DDX10,
HDGFL2, FBLN2, NKTR, SNIP1, ZNF276, ANKRD17, ARHGAP32, ARHGEF40, PRKACA, ARHGEF2, WNK1, GTF2B, GBF1, HNRNPL, MRPL4, PHF14, IRS1, EIF3A, MIER2, CIC, VAMP2, PCYT1B, ARHGAP20, PRR14L, PRKCD,
CEP170, ZFC3H1, EEF2K, TAGAP, SH2D3C, PRDM10, GRWD1, ZFP36L2, TSC22D2, CDK9, GOLIM4, GCSH, SUGP2, AKAP11, PDZD8, HERC1, CAVIN2, ERCC5, ELAVL1, RTN2, ETV5, PDCD4, SPHK2, PCSK9, TUT1,
ZNF511, FAM13A, QSER1, ACADVL, BOD1L1, CBLB, ZNF318, PHF10, JDP2, GCSAML, PUM2, PEAK1, FNIP1, ATXN2, ZC3H8, MICALL1, MGA, FBXW11, MAGEC1, RAF1, ABI3, WIZ, ABLIM1, MYPN, RBM12B,
MPHOSPH8, HNRNPF, CALU, RNF220, MAST4, SRGAP2, RIOK2, KDM4C, PPP1R1B, PTPN21, SRP72, SCAP, ADD1, ATL2, SLC9A1, MAX, MAFF, PGR, PAX3, VAMP1, KIAA1217, ING5, VCP, GTF2A1, OAS2,
SNX19, DES, TXNL1, ZNF407, STAG3, VIPR2, FCER1G, MAP3K4, SH3PXD2A, DENND2B, ANK2, CFAP410, SH3D19, MAST3, PPP1R12A, RIC8A, PPP2R5C, ATRIP, XPC, MARCHF7, MYOM1, MSH6, MAP6, FBXW9, LARP1B,
ATXN7, TSC1, RBPJ, BRPF3, RAI14, SP100, TCEAL2, FMNL1, SIK3, SIPA1L1, NSD1, EPHB2, GLI3, SART3, DSC3, KAT6A, SORBS2, AFDN, MLF1, SHROOM3, GOLM1, GCH1, SOS1, NFATC4, ACIN1,
NUMB, NFKBIA, GNL2, TCEAL4, PSME3, ERICH1, SNRK, CHD7, NKAPD1, EPB41L1, SLC7A6OS, KMT2B, RELA, TPPP, PKP1, CEP41, GRAMD1A, CCNB1, VAMP3, PDS5B, RAB14, PDS5A, IK, INAVA, MEX3B,
MAGEA1, SHE, PRICKLE3, DICER1, UCK1, ZAP70, COMT, DTNBP1, NOL9, GPATCH2, CHGB, MADD, UBA1, NOTCH2, TOP2B, STAC2, KATNIP, NRBP1, SRRT, NCOR1, PSMC6, SLF2, PHF23, SCAF11, DTX3L,
ITGAM, CACNA1D, TSPYL1, CARHSP1, CAMSAP1, HSPB7, RREB1, CHMP7, KDM2B, HSPH1, AFAP1L2, NCOR2, TMEM179B, STAG1, KANSL2, RPS6KB2, POLR2M, PHF3, CA9, DHX8, SRRM2, TPD52L2, SZT2, SCAMP3, DVL3,
DDOST, HECW1, ARHGEF17, CAPN1, QSOX2, SENP6, TH, ANKS1A, PARP10, DSG2, RNF123, ZNF217, NIPBL, FIP1L1, AIFM1, RPS6KA4, VAMP8, DAXX, MON1B, NUCLEOLIN, PRDX2, RSF1, EIF2B5, ZFP36L1, RGS3,
EXOC4, F11R, MAP2K2, MYRIP, ZMYM5, THRAP3, RBBP6, TMEM87B, SKI, PLEKHA3, GGA3, ARMCX3, PLEKHG5, FAM53A, LMO7, SSR3, GNB1, TGS1, WWC2, SPECC1L, DNAJC30, ECE1, LATS2, LOC102724159, CLTA,
TRIM47, FAM234B, WDR62, HSPA4, SSH2, RBM5, ARHGAP6, VPS4A, NOC3L, TNS2, PSIP1, EEF1A1, LPIN2, SLC41A2, WDR44, DOCK4, BABAM1, DYRK1A, TNRC18, REEP3, MKI67, KATNB1, OBSCN, ZNF740, SRSF10,
PRAM1, TPH1, CGAS, CHD4, MAP3K21, RETREG3, SMYD1, PRUNE2, XRN2, MYCBP2, PKN3, TBX3, VIRMA, GOLGA4, MFF, SETD2, PLEKHG1, TMEM131, SNAPC4, PHTF1, ANK3, NONO, CAMSAP3, TNIK, IGFBP2,
KIF23, DAB2IP, USP13, CHD8, UBR7, BCLAF3, SHROOM4, ZCWPW1, ZNF24, HNF4A, GCN1, EPS15L1, LTBP1, GOLGA8S, GRAMD2B, UTRN, PKM, RUBCN, LSP1, CCAR1, RCSD1, EHMT1, LAPTM5, PLEKHA6, RERE,
GOLGA8Q, LMTK1, HIP1, YLPM1, RIPOR2, BIN2, TBC1D2, RPP30, SMARCAD1, RRP15, ZNF687, CARMIL1, ATRX, EPHB1, MAP4K5, NHEJ1, BCL6, MAP4K1, KIF1A, CDC5L, REPS1, BORCS8-MEF2B, FGD1, REEP2, TACC3,
U2SURP, ANAPC1, PHACTR1, SMARCC2, LIN37, EPB41L4A, PDCL3, ERCC6L, NUFIP2, WBP11, NHSL2, RGL2, MYBL1, SCD5, LUC7L3, TFE3, APMAP, ZNF280C, SRF, BICC1, CDCP1, ANKRD52, RNF31, ZNF84, BLOC1S3,
TPI1, IMPDH1, EEF1A2, BEND3, TYMP, IRX2, WDR47, CENPC, LEO1, LRBA, MIGA2, FXR2, ST13, VRK3, TSR3, SH3KBP1, EPN3, YBX3, PDHA1, ZNF148, MARVELD3, PRKCB, ARHGEF28, CDC42BPB, PRPF40A,
KHSRP, GSDMD, FHDC1, LINGO1, CXXC1, TMC5, RPRD2, SNX4, LAYN, CCDC40, TCF25, MTMR3, SV2A, SETX, TTF1, SACK1A, CELF1, SRCAP, ARPC1B, ULK3, SPIRE2, SYDE1, ANO6, RPSA, DSC2,
USP54, UBE2Q1, RIF1, PARL, LUZP1, RBMX, GCOM1, LARP7, RYBP, ATG4D, UTP14C, ANKRD11, SNCA, SP1, OBI1, MSL2, TNS1, SYTL4, FAM110A, SORBS1, MB21D2
